Organism: Homo sapiens
Source: DSigDB
Evidence: ChEMBL activity

Targets (3):
- CASP3 (caspase 3)
- MAOA (monoamine oxidase A)
- MAOB (monoamine oxidase B)

Compound: 1,4-NAPHTHOQUINONE
